# amino acid transmembrane transport

Organism: Dictyostelium discoideum
Source: Gene Ontology annotations
Aspect: biological process
Evidence codes: IBA biological aspect of ancestor; IEA electronic annotation

The process in which an amino acid is transported across a membrane.

Genes annotated directly (1):
- DDB_G0293074 (hypothetical protein): involved in, IBA

Genes annotated directly: involved in, IEA (10):
- DDB_G0292884 (hypothetical protein)
- DDB_G0287303 (hypothetical protein)
- DDB_G0287425 (hypothetical protein)
- ctrB (solute carrier family 7 member protein)
- DDB_G0271894 (hypothetical protein)
- DDB_G0287423 (hypothetical protein)
- ctrC (solute carrier family 7 member protein)
- DDB_G0268228 (hypothetical protein)
- ctrA (solute carrier family 7 member protein)
- DDB_G0287301 (hypothetical protein)

Further genes annotated to more specific terms (9):
- mcfS (mitochondrial substrate carrier family protein)
- mcfL (mitochondrial substrate carrier family protein)
- DDB_G0275297 (hypothetical protein)
- mcfO (EF-hand domain-containing protein)
- DDB_G0291107 (hypothetical protein)
- mcfY (mitochondrial substrate carrier family protein)
- mcfD (mitochondrial substrate carrier family protein)
- DDB_G0276259 (hypothetical protein)
- ctns (hypothetical protein)

Identifier: GO:0003333
Synonyms: amino acid membrane transport
Parent terms: is a amino acid transport; is a transmembrane transport
Child terms with annotated genes: aspartate transmembrane transport (1); amino acid transmembrane export from vacuole (3); vacuolar amino acid transmembrane transport (3); L-alpha-amino acid transmembrane transport (7); basic amino acid transmembrane transport (3)
